autism, susceptibility to, 16
Homo sapiens, GenCC gene-disease validity submissions

Identifier: MONDO:0013258

Genes (1):
- SLC9A9 (solute carrier family 9 member A9): limited (autosomal dominant, PanelApp Australia) PMID:14569117 PMID:18621663; limited (autosomal dominant, G2P)
